telomeric DNA binding (GO:0042162)
Homo sapiens, miEAA, GO Annotations indirect mature

microRNAs (664):
hsa-let-7a-2-3p, hsa-let-7a-5p, hsa-let-7b-5p, hsa-let-7c-3p, hsa-let-7e-5p, hsa-let-7g-3p, hsa-miR-1-3p, hsa-miR-100-5p, hsa-miR-103a-3p, hsa-miR-105-5p, hsa-miR-106a-3p, hsa-miR-106a-5p, hsa-miR-106b-3p, hsa-miR-106b-5p, hsa-miR-107, hsa-miR-10a-5p, hsa-miR-10b-3p, hsa-miR-1182, hsa-miR-1193, hsa-miR-1203, hsa-miR-1207-5p, hsa-miR-122-5p, hsa-miR-1224-5p, hsa-miR-1225-3p, hsa-miR-1226-3p,
hsa-miR-1228-5p, hsa-miR-1229-3p, hsa-miR-1233-3p, hsa-miR-1233-5p, hsa-miR-1236-5p, hsa-miR-1238-3p, hsa-miR-124-3p, hsa-miR-1246, hsa-miR-1247-3p, hsa-miR-1248, hsa-miR-1249-5p, hsa-miR-1251-5p, hsa-miR-1255a, hsa-miR-1255b-5p, hsa-miR-1256, hsa-miR-125a-3p, hsa-miR-125a-5p, hsa-miR-126-5p, hsa-miR-1266-3p, hsa-miR-1266-5p, hsa-miR-1273h-5p, hsa-miR-1277-5p, hsa-miR-128-3p, hsa-miR-1285-3p, hsa-miR-129-5p,
hsa-miR-1290, hsa-miR-1296-5p, hsa-miR-1304-3p, hsa-miR-1307-3p, hsa-miR-130a-3p, hsa-miR-130b-3p, hsa-miR-130b-5p, hsa-miR-1323, hsa-miR-1324, hsa-miR-134-5p, hsa-miR-135b-3p, hsa-miR-137-3p, hsa-miR-138-5p, hsa-miR-139-3p, hsa-miR-141-3p, hsa-miR-141-5p, hsa-miR-142-3p, hsa-miR-143-3p, hsa-miR-143-5p, hsa-miR-1468-3p, hsa-miR-146b-3p, hsa-miR-146b-5p, hsa-miR-1470, hsa-miR-147a, hsa-miR-149-3p,
hsa-miR-1538, hsa-miR-1539, hsa-miR-155-5p, hsa-miR-15a-5p, hsa-miR-15b-5p, hsa-miR-16-5p, hsa-miR-17-3p, hsa-miR-17-5p, hsa-miR-181a-3p, hsa-miR-181a-5p, hsa-miR-181b-5p, hsa-miR-181d-5p, hsa-miR-1827, hsa-miR-183-5p, hsa-miR-185-5p, hsa-miR-186-5p, hsa-miR-187-5p, hsa-miR-18a-3p, hsa-miR-18b-3p, hsa-miR-190a-3p, hsa-miR-1910-3p, hsa-miR-1915-3p, hsa-miR-192-5p, hsa-miR-193a-3p, hsa-miR-193b-3p,
hsa-miR-195-5p, hsa-miR-196a-3p, hsa-miR-197-3p, hsa-miR-1976, hsa-miR-19a-3p, hsa-miR-19b-3p, hsa-miR-203a-3p, hsa-miR-203b-3p, hsa-miR-20a-5p, hsa-miR-20b-5p, hsa-miR-2110, hsa-miR-2115-3p, hsa-miR-212-5p, hsa-miR-214-3p, hsa-miR-215-3p, hsa-miR-215-5p, hsa-miR-216b-3p, hsa-miR-218-2-3p, hsa-miR-218-5p, hsa-miR-22-3p, hsa-miR-221-3p, hsa-miR-222-3p, hsa-miR-223-5p, hsa-miR-224-3p, hsa-miR-2276-3p,
hsa-miR-2277-3p, hsa-miR-2277-5p, hsa-miR-2278, hsa-miR-2392, hsa-miR-23a-3p, hsa-miR-23b-3p, hsa-miR-24-3p, hsa-miR-2467-3p, hsa-miR-25-3p, hsa-miR-2682-5p, hsa-miR-26a-1-3p, hsa-miR-26a-2-3p, hsa-miR-26a-5p, hsa-miR-26b-5p, hsa-miR-27a-3p, hsa-miR-28-3p, hsa-miR-2909, hsa-miR-298, hsa-miR-299-5p, hsa-miR-29a-3p, hsa-miR-29b-1-5p, hsa-miR-29b-2-5p, hsa-miR-29b-3p, hsa-miR-29c-3p, hsa-miR-301a-3p,
hsa-miR-301b-3p, hsa-miR-302a-3p, hsa-miR-302b-3p, hsa-miR-302b-5p, hsa-miR-302c-3p, hsa-miR-302d-3p, hsa-miR-302d-5p, hsa-miR-302e, hsa-miR-3064-5p, hsa-miR-30a-5p, hsa-miR-30b-3p, hsa-miR-30c-1-3p, hsa-miR-31-5p, hsa-miR-3118, hsa-miR-3120-3p, hsa-miR-3120-5p, hsa-miR-3124-3p, hsa-miR-3125, hsa-miR-3135b, hsa-miR-3136-5p, hsa-miR-3147, hsa-miR-3148, hsa-miR-3149, hsa-miR-3150a-3p, hsa-miR-3153,
hsa-miR-3157-3p, hsa-miR-3158-3p, hsa-miR-3160-3p, hsa-miR-3161, hsa-miR-3164, hsa-miR-3167, hsa-miR-3169, hsa-miR-3173-5p, hsa-miR-3175, hsa-miR-3183, hsa-miR-3184-3p, hsa-miR-3185, hsa-miR-3187-5p, hsa-miR-3188, hsa-miR-3189-3p, hsa-miR-3192-5p, hsa-miR-32-5p, hsa-miR-324-3p, hsa-miR-326, hsa-miR-329-3p, hsa-miR-330-3p, hsa-miR-331-3p, hsa-miR-335-5p, hsa-miR-338-5p, hsa-miR-33a-3p,
hsa-miR-342-3p, hsa-miR-346, hsa-miR-34b-5p, hsa-miR-3605-5p, hsa-miR-3609, hsa-miR-361-5p, hsa-miR-3612, hsa-miR-3613-3p, hsa-miR-3615, hsa-miR-3619-5p, hsa-miR-362-3p, hsa-miR-362-5p, hsa-miR-3620-3p, hsa-miR-3651, hsa-miR-3652, hsa-miR-3658, hsa-miR-3660, hsa-miR-3664-5p, hsa-miR-3666, hsa-miR-3671, hsa-miR-3674, hsa-miR-3682-3p, hsa-miR-3682-5p, hsa-miR-3688-3p, hsa-miR-3689a-3p,
hsa-miR-3689b-3p, hsa-miR-3689c, hsa-miR-3691-3p, hsa-miR-3692-3p, hsa-miR-371a-5p, hsa-miR-371b-3p, hsa-miR-371b-5p, hsa-miR-372-3p, hsa-miR-372-5p, hsa-miR-373-3p, hsa-miR-373-5p, hsa-miR-374a-3p, hsa-miR-377-5p, hsa-miR-378a-5p, hsa-miR-3916, hsa-miR-3927-5p, hsa-miR-3929, hsa-miR-3934-5p, hsa-miR-3940-3p, hsa-miR-3941, hsa-miR-410-3p, hsa-miR-412-5p, hsa-miR-421, hsa-miR-422a, hsa-miR-423-3p,
hsa-miR-424-5p, hsa-miR-425-5p, hsa-miR-4252, hsa-miR-4257, hsa-miR-4267, hsa-miR-4268, hsa-miR-4269, hsa-miR-4282, hsa-miR-4284, hsa-miR-4287, hsa-miR-4295, hsa-miR-4302, hsa-miR-4305, hsa-miR-4311, hsa-miR-4323, hsa-miR-4326, hsa-miR-4422, hsa-miR-4425, hsa-miR-4426, hsa-miR-4430, hsa-miR-4433a-3p, hsa-miR-4439, hsa-miR-4446-3p, hsa-miR-4450, hsa-miR-4469,
hsa-miR-4477b, hsa-miR-4478, hsa-miR-4479, hsa-miR-4480, hsa-miR-4484, hsa-miR-4485-5p, hsa-miR-4487, hsa-miR-4495, hsa-miR-4496, hsa-miR-449c-5p, hsa-miR-4501, hsa-miR-450a-2-3p, hsa-miR-4513, hsa-miR-4514, hsa-miR-4517, hsa-miR-4519, hsa-miR-4522, hsa-miR-4524b-3p, hsa-miR-4526, hsa-miR-4528, hsa-miR-454-3p, hsa-miR-455-3p, hsa-miR-4635, hsa-miR-4637, hsa-miR-4638-5p,
hsa-miR-4639-3p, hsa-miR-4647, hsa-miR-4649-3p, hsa-miR-4659a-3p, hsa-miR-4659b-3p, hsa-miR-4662a-5p, hsa-miR-4662b, hsa-miR-4666a-3p, hsa-miR-4666a-5p, hsa-miR-4667-3p, hsa-miR-4668-5p, hsa-miR-4676-5p, hsa-miR-4679, hsa-miR-4680-5p, hsa-miR-4683, hsa-miR-4685-3p, hsa-miR-4687-3p, hsa-miR-4692, hsa-miR-4694-3p, hsa-miR-4706, hsa-miR-4709-5p, hsa-miR-4712-3p, hsa-miR-4721, hsa-miR-4722-5p, hsa-miR-4723-3p,
hsa-miR-4726-3p, hsa-miR-4728-5p, hsa-miR-4733-3p, hsa-miR-4740-5p, hsa-miR-4742-5p, hsa-miR-4745-3p, hsa-miR-4749-5p, hsa-miR-4757-3p, hsa-miR-4758-3p, hsa-miR-4762-5p, hsa-miR-4768-3p, hsa-miR-4769-3p, hsa-miR-4770, hsa-miR-4780, hsa-miR-4793-3p, hsa-miR-4795-3p, hsa-miR-4796-3p, hsa-miR-4799-5p, hsa-miR-4802-3p, hsa-miR-4802-5p, hsa-miR-483-3p, hsa-miR-484, hsa-miR-485-5p, hsa-miR-488-3p, hsa-miR-490-3p,
hsa-miR-493-3p, hsa-miR-493-5p, hsa-miR-494-3p, hsa-miR-495-3p, hsa-miR-497-5p, hsa-miR-498-5p, hsa-miR-4999-3p, hsa-miR-500a-5p, hsa-miR-500b-5p, hsa-miR-5011-5p, hsa-miR-502-5p, hsa-miR-504-3p, hsa-miR-505-3p, hsa-miR-506-5p, hsa-miR-508-5p, hsa-miR-5088-3p, hsa-miR-5088-5p, hsa-miR-5089-5p, hsa-miR-510-3p, hsa-miR-511-3p, hsa-miR-512-5p, hsa-miR-517-5p, hsa-miR-5187-5p, hsa-miR-5189-5p, hsa-miR-518d-5p,
hsa-miR-518e-5p, hsa-miR-518f-5p, hsa-miR-5197-5p, hsa-miR-519a-5p, hsa-miR-519b-5p, hsa-miR-519c-5p, hsa-miR-519d-3p, hsa-miR-520a-3p, hsa-miR-520b-3p, hsa-miR-520c-3p, hsa-miR-520c-5p, hsa-miR-520d-3p, hsa-miR-520e-3p, hsa-miR-520g-3p, hsa-miR-520g-5p, hsa-miR-520h, hsa-miR-522-3p, hsa-miR-522-5p, hsa-miR-523-5p, hsa-miR-526a-5p, hsa-miR-526b-3p, hsa-miR-526b-5p, hsa-miR-532-5p, hsa-miR-539-5p, hsa-miR-541-3p,
hsa-miR-542-3p, hsa-miR-545-3p, hsa-miR-545-5p, hsa-miR-548a-3p, hsa-miR-548a-5p, hsa-miR-548aa, hsa-miR-548ab, hsa-miR-548ad-5p, hsa-miR-548ae-3p, hsa-miR-548ae-5p, hsa-miR-548ah-3p, hsa-miR-548ah-5p, hsa-miR-548aj-3p, hsa-miR-548aj-5p, hsa-miR-548ak, hsa-miR-548am-3p, hsa-miR-548am-5p, hsa-miR-548an, hsa-miR-548ap-3p, hsa-miR-548ap-5p, hsa-miR-548aq-3p, hsa-miR-548aq-5p, hsa-miR-548ar-3p, hsa-miR-548ar-5p, hsa-miR-548as-3p,
hsa-miR-548as-5p, hsa-miR-548at-3p, hsa-miR-548at-5p, hsa-miR-548au-5p, hsa-miR-548av-5p, hsa-miR-548aw, hsa-miR-548ay-3p, hsa-miR-548ay-5p, hsa-miR-548az-3p, hsa-miR-548az-5p, hsa-miR-548b-5p, hsa-miR-548bb-5p, hsa-miR-548c-3p, hsa-miR-548c-5p, hsa-miR-548d-5p, hsa-miR-548e-3p, hsa-miR-548e-5p, hsa-miR-548f-3p, hsa-miR-548f-5p, hsa-miR-548g-5p, hsa-miR-548h-5p, hsa-miR-548i, hsa-miR-548j-3p, hsa-miR-548j-5p, hsa-miR-548k,
hsa-miR-548l, hsa-miR-548n, hsa-miR-548o-5p, hsa-miR-548t-3p, hsa-miR-548t-5p, hsa-miR-548u, hsa-miR-548v, hsa-miR-548w, hsa-miR-548x-3p, hsa-miR-548x-5p, hsa-miR-548y, hsa-miR-551b-5p, hsa-miR-552-5p, hsa-miR-554, hsa-miR-558, hsa-miR-5580-3p, hsa-miR-5582-3p, hsa-miR-5583-3p, hsa-miR-5584-5p, hsa-miR-5585-3p, hsa-miR-559, hsa-miR-5590-5p, hsa-miR-561-5p, hsa-miR-5681a, hsa-miR-5681b,
hsa-miR-5682, hsa-miR-5688, hsa-miR-5692a, hsa-miR-5693, hsa-miR-5698, hsa-miR-572, hsa-miR-574-5p, hsa-miR-575, hsa-miR-577, hsa-miR-584-3p, hsa-miR-584-5p, hsa-miR-585-5p, hsa-miR-587, hsa-miR-590-3p, hsa-miR-593-5p, hsa-miR-598-3p, hsa-miR-603, hsa-miR-607, hsa-miR-6086, hsa-miR-6088, hsa-miR-610, hsa-miR-612, hsa-miR-6124, hsa-miR-6128, hsa-miR-6134,
hsa-miR-615-3p, hsa-miR-616-5p, hsa-miR-6165, hsa-miR-619-5p, hsa-miR-623, hsa-miR-647, hsa-miR-648, hsa-miR-6499-3p, hsa-miR-650, hsa-miR-6506-3p, hsa-miR-6506-5p, hsa-miR-6507-5p, hsa-miR-651-3p, hsa-miR-6510-3p, hsa-miR-6511a-5p, hsa-miR-6512-3p, hsa-miR-6515-5p, hsa-miR-6516-5p, hsa-miR-652-3p, hsa-miR-654-5p, hsa-miR-659-3p, hsa-miR-661, hsa-miR-665, hsa-miR-670-3p, hsa-miR-671-5p,
hsa-miR-6715a-3p, hsa-miR-6715b-3p, hsa-miR-6715b-5p, hsa-miR-6720-5p, hsa-miR-6728-3p, hsa-miR-6728-5p, hsa-miR-6733-5p, hsa-miR-6736-3p, hsa-miR-6739-5p, hsa-miR-6740-3p, hsa-miR-6741-3p, hsa-miR-6742-3p, hsa-miR-6746-5p, hsa-miR-6752-3p, hsa-miR-6760-3p, hsa-miR-6763-5p, hsa-miR-6764-5p, hsa-miR-6768-3p, hsa-miR-6769b-3p, hsa-miR-6776-3p, hsa-miR-6776-5p, hsa-miR-6777-5p, hsa-miR-6778-5p, hsa-miR-6779-5p, hsa-miR-6780a-3p,
hsa-miR-6780a-5p, hsa-miR-6782-3p, hsa-miR-6785-3p, hsa-miR-6785-5p, hsa-miR-6790-3p, hsa-miR-6797-5p, hsa-miR-6799-3p, hsa-miR-6799-5p, hsa-miR-6808-5p, hsa-miR-6810-5p, hsa-miR-6812-3p, hsa-miR-6813-3p, hsa-miR-6817-3p, hsa-miR-6817-5p, hsa-miR-6818-5p, hsa-miR-6820-3p, hsa-miR-6821-3p, hsa-miR-6830-5p, hsa-miR-6831-3p, hsa-miR-6835-3p, hsa-miR-6838-5p, hsa-miR-6840-3p, hsa-miR-6842-3p, hsa-miR-6843-3p, hsa-miR-6845-3p,
hsa-miR-6847-5p, hsa-miR-6848-3p, hsa-miR-6849-3p, hsa-miR-6855-3p, hsa-miR-6857-3p, hsa-miR-6857-5p, hsa-miR-6858-3p, hsa-miR-6859-5p, hsa-miR-6860, hsa-miR-6867-3p, hsa-miR-6867-5p, hsa-miR-6871-3p, hsa-miR-6873-3p, hsa-miR-6875-3p, hsa-miR-6880-3p, hsa-miR-6881-3p, hsa-miR-6883-5p, hsa-miR-6884-3p, hsa-miR-6884-5p, hsa-miR-6886-3p, hsa-miR-6888-3p, hsa-miR-6888-5p, hsa-miR-6889-5p, hsa-miR-6890-3p, hsa-miR-6892-3p,
hsa-miR-6893-5p, hsa-miR-7-1-3p, hsa-miR-7-2-3p, hsa-miR-7-5p, hsa-miR-708-3p, hsa-miR-708-5p, hsa-miR-7106-5p, hsa-miR-7110-3p, hsa-miR-7111-3p, hsa-miR-7112-3p, hsa-miR-7113-3p, hsa-miR-7153-3p, hsa-miR-7158-3p, hsa-miR-7160-5p, hsa-miR-7161-5p, hsa-miR-7162-3p, hsa-miR-744-5p, hsa-miR-758-5p, hsa-miR-761, hsa-miR-764, hsa-miR-766-3p, hsa-miR-767-5p, hsa-miR-769-5p, hsa-miR-7703, hsa-miR-7851-3p,
hsa-miR-7853-5p, hsa-miR-7854-3p, hsa-miR-7856-5p, hsa-miR-7974, hsa-miR-7976, hsa-miR-7977, hsa-miR-802, hsa-miR-8054, hsa-miR-8065, hsa-miR-8066, hsa-miR-8068, hsa-miR-8070, hsa-miR-8087, hsa-miR-8485, hsa-miR-873-5p, hsa-miR-874-3p, hsa-miR-876-5p, hsa-miR-877-3p, hsa-miR-877-5p, hsa-miR-888-3p, hsa-miR-891a-3p, hsa-miR-892a, hsa-miR-892c-5p, hsa-miR-922, hsa-miR-92a-2-5p,
hsa-miR-92a-3p, hsa-miR-92b-3p, hsa-miR-93-3p, hsa-miR-93-5p, hsa-miR-933, hsa-miR-935, hsa-miR-938, hsa-miR-939-3p, hsa-miR-940, hsa-miR-941, hsa-miR-942-3p, hsa-miR-96-5p, hsa-miR-98-5p, hsa-miR-99a-5p
